Recruited monocyte, Intestine, Invasive adenocarcinoma
Mus musculus, CellMarker 2.0

Cell Ontology: CL:0000576
Papers: Tumor-initiating stem cell shapes its microenvironment into an immunosuppressive barrier and pro-tumorigenic niche. Cell reports 2021 (PMID 34496236)
Tissue: Intestine
Condition: Invasive adenocarcinoma

Marker genes (1):
- Ccr2 (C-C motif chemokine receptor 2): experiment (PMID 34496236)
